Organism: Homo sapiens
Source: miEAA, NPInter mature

microRNAs (4):
hsa-miR-199a-5p, hsa-miR-199b-5p, hsa-miR-216a-3p, hsa-miR-3129-5p

microRNA set: NONHSAG031167
